Organism: Drosophila melanogaster
Source: Alliance of Genome Resources disease annotations
Evidence codes: IEA electronic annotation

Associated genes (205):
- Timp: marker via orthology, IEA based on Timp1 (Rno), Timp2 (Rno), Timp4 (Rno)
- Nepl19: marker via orthology, IEA based on Ece1 (Rno)
- Nepl7: marker via orthology, IEA based on ECE1 (Hsa), Ece1 (Rno) | implicated via orthology, IEA based on Ece1 (Rno)
- CG7423: implicated via orthology, IEA based on Mtpn (Mmu)
- daw: marker via orthology, IEA based on Inhba (Rno)
- ppk22: marker via orthology, IEA based on Scnn1g (Rno)
- Pka-C2: implicated via orthology, IEA based on PRKACA (Hsa)
- CaMKII: implicated via orthology, IEA based on Camk2d (Rno)
- Ho: implicated via orthology, IEA based on Hmox1 (Rno)
- Gprk1: marker via orthology, IEA based on GRK3 (Hsa); IEA based on GRK2 (Hsa), Grk2 (Rno)
- Fkbp12: marker via orthology, IEA based on Fkbp1b (Rno)
- DIP-theta: marker via orthology, IEA based on NTM (Hsa)
- cnc: marker via orthology, IEA based on Nfe2l2 (Rno)
- Nepl17: marker via orthology, IEA based on Mme (Rno)
- Nepl15: marker via orthology, IEA based on Ece1 (Rno)
- DIP-gamma (Dpr-interacting protein gamma): marker via orthology, IEA based on NTM (Hsa)
- Spn42Dd: implicated via orthology, IEA based on AGT (Hsa) | marker via orthology, IEA based on Agt (Rno); IEA based on AGT (Hsa)
- para: marker via orthology, IEA based on Scn5a (Rno), Scn8a (Rno)
- Pp1alpha-96A: marker via orthology, IEA based on Ppp1cc (Rno)
- Orct: marker via orthology, IEA based on Slc22a5 (Rno)
- SLC22A: marker via orthology, IEA based on Slc22a5 (Rno)
- CG11241: implicated via orthology, IEA based on AGXT2 (Hsa)
- Octbeta2R: marker via orthology, IEA based on ADRB3 (Hsa), Adrb2 (Rno), Adrb3 (Rno) | implicated via orthology, IEA based on ADRB1 (Hsa), Adrb1 (Rno), Adrb2 (Rno)
- Idgf1: marker via orthology, IEA based on CHI3L1 (Hsa)
- CG17928: marker via orthology, IEA based on Fads1 (Rno)
- croc: marker via orthology, IEA based on FOXC1 (Hsa), FOXC2 (Hsa)
- kay: marker via orthology, IEA based on Fos (Rno), Fosl1 (Rno)
- CG31661: marker via orthology, IEA based on REN (Hsa)
- mts: marker via orthology, IEA based on PPP2CA (Hsa)
- Nepl12: marker via orthology, IEA based on ECE1 (Hsa), Ece1 (Rno) | implicated via orthology, IEA based on Ece1 (Rno)
- ppk: marker via orthology, IEA based on Scnn1b (Rno)
- SMC1: implicated via orthology, IEA based on SMC1A (Hsa)
- Cht9: marker via orthology, IEA based on CHI3L1 (Hsa)
- Nepl5: marker via orthology, IEA based on ECE1 (Hsa)
- Pp1-13C (Protein phosphatase 1 at 13C): marker via orthology, IEA based on Ppp1cc (Rno)
- Sod2: implicated via orthology, IEA based on Sod2 (Mmu)
- DIP-eta: marker via orthology, IEA based on NTM (Hsa)
- SC35: implicated via orthology, IEA based on SRSF2 (Hsa)
- CG7458: marker via orthology, IEA based on Slc22a5 (Rno)
- Atg6: marker via orthology, IEA based on Becn1 (Rno)
- Dsp1: implicated via orthology, IEA based on Hmgb1 (Rno) | marker via orthology, IEA based on HMGB1 (Hsa)
- Epac (Exchange protein directly activated by cAMP): marker via orthology, IEA based on RAPGEF3 (Hsa)
- Dys: implicated via orthology, IEA based on Dmd (Rno)
- Spn53F: marker via orthology, IEA based on AGT (Hsa); IEA based on Agt (Rno) | implicated via orthology, IEA based on AGT (Hsa)
- Mrtf: implicated via orthology, IEA based on Myocd (Rno) | marker via orthology, IEA based on MYOCD (Hsa)
- nec: implicated via orthology, IEA based on AGT (Hsa) | marker via orthology, IEA based on Agt (Rno); IEA based on AGT (Hsa)
- D: implicated via orthology, IEA based on Sox2 (Rno)
- myo: marker via orthology, IEA based on Mstn (Rno)
- sut1: marker via orthology, IEA based on SLC2A4 (Hsa)
- Pld: marker via orthology, IEA based on Pld2 (Rno)
- Tace: marker via orthology, IEA based on Adam17 (Rno)
- RyR: implicated via orthology, IEA based on RYR1 (Hsa), Ryr2 (Rno)
- DIP-kappa: marker via orthology, IEA based on NTM (Hsa)
- DIP-beta: marker via orthology, IEA based on NTM (Hsa)
- DIP-zeta (Dpr-interacting protein zeta): marker via orthology, IEA based on NTM (Hsa)
- AdoR (Adenosine receptor): implicated via orthology, IEA based on ADORA1 (Hsa)
- Ccn: marker via orthology, IEA based on CCN1 (Hsa)
- Galphaq (G protein alpha subunit q): implicated via orthology, IEA based on GNAQ (Hsa); IEA based on GNAQ (Hsa), Gnaq (Mmu)
- Pka-C1: implicated via orthology, IEA based on PRKACA (Hsa)
- Nep3: marker via orthology, IEA based on ECE1 (Hsa), Ece1 (Rno) | implicated via orthology, IEA based on Ece1 (Rno)
- Nepl13: marker via orthology, IEA based on Mme (Rno)
- Pka-R2: implicated via orthology, IEA based on PRKAR2A (Hsa)
- Spn28B: marker via orthology, IEA based on AGT (Hsa); IEA based on Agt (Rno) | implicated via orthology, IEA based on AGT (Hsa)
- Spn42Dc: marker via orthology, IEA based on Agt (Rno)
- Octalpha2R (alpha2-adrenergic-like octopamine receptor): implicated via orthology, IEA based on ADRA2C (Hsa)
- inaC: marker via orthology, IEA based on Prkca (Rno), Prkcb (Rno)
- foxo: marker via orthology, IEA based on FOXO1 (Hsa)
- CG10749: implicated via orthology, IEA based on Mdh2 (Rno)
- CG7882: marker via orthology, IEA based on SLC2A4 (Hsa)
- krz: implicated via orthology, IEA based on Arrb1 (Rno)
- Pp1-Y2: marker via orthology, IEA based on Ppp1cc (Rno)
- CG30054: implicated via orthology, IEA based on GNAQ (Hsa)
- srl: implicated via orthology, IEA based on Ppargc1a (Mmu) | marker via orthology, IEA based on Ppargc1a (Rno)
- sut3: marker via orthology, IEA based on SLC2A4 (Hsa)
- Spn55B: marker via orthology, IEA based on Agt (Rno); IEA based on AGT (Hsa) | implicated via orthology, IEA based on AGT (Hsa)
- Det: marker via orthology, IEA based on Birc5 (Rno)
- mTor: marker via orthology, IEA based on MTOR (Hsa)
- DIP-lambda: marker via orthology, IEA based on NTM (Hsa)
- CG4896: marker via orthology, IEA based on Rbm10 (Rno)
- Actbeta (Activin-beta): marker via orthology, IEA based on Inhba (Rno); IEA based on INHBA (Hsa)
- Idgf4: marker via orthology, IEA based on CHI3L1 (Hsa)
- Gbeta13F: implicated via orthology, IEA based on GNB1 (Hsa)
- Dcp-1: marker via orthology, IEA based on Casp3 (Rno)
- Octbeta3R: marker via orthology, IEA based on ADRB3 (Hsa), Adrb2 (Rno), Adrb3 (Rno) | implicated via orthology, IEA based on ADRB1 (Hsa), Adrb1 (Rno), Adrb2 (Rno)
- nej: implicated via orthology, IEA based on EP300 (Hsa)
- Fer3HCH (Ferritin 3 heavy chain homologue): marker via orthology, IEA based on Fth1 (Rno)
- CG31928 (uncharacterized protein): marker via orthology, IEA based on REN (Hsa)
- Spn28Db: implicated via orthology, IEA based on AGT (Hsa) | marker via orthology, IEA based on AGT (Hsa)
- Pu: marker via orthology, IEA based on Gch1 (Rno)
- Cyp4d8: marker via orthology, IEA based on Cyp4f5 (Rno)
- Nepl21: marker via orthology, IEA based on Ece1 (Rno)
- Nepl14: marker via orthology, IEA based on ECE1 (Hsa), Mme (Rno)
- Ance-3: implicated via orthology, IEA based on Ace2 (Mmu) | marker via orthology, IEA based on ACE2 (Hsa)
- Acer (Angiotensin-converting enzyme-related): marker via orthology, IEA based on ACE2 (Hsa), Ace (Rno) | implicated via orthology, IEA based on Ace (Rno), Ace2 (Mmu)
- Fer1HCH: marker via orthology, IEA based on Fth1 (Rno)
- CG10748: implicated via orthology, IEA based on Mdh2 (Rno)
- Nach: marker via orthology, IEA based on Scnn1b (Rno)
- Cht7: marker via orthology, IEA based on CHI3L1 (Hsa)
- Tengl4: marker via orthology, IEA based on Endog (Rno)
- Pde9: implicated via orthology, IEA based on Pde9a (Rno) | marker via orthology, IEA based on PDE9A (Hsa)
- Cht10: marker via orthology, IEA based on CHI3L1 (Hsa)
- Nos: implicated via orthology, IEA based on Nos3 (Rno) | marker via orthology, IEA based on Nos1 (Rno), Nos2 (Rno), Nos3 (Rno)
- CG4630: marker via orthology, IEA based on Slc22a5 (Rno)
- Ance: marker via orthology, IEA based on Ace (Rno) | implicated via orthology, IEA based on Ace (Rno), Ace2 (Mmu)
- Spn28Da: marker via orthology, IEA based on AGT (Hsa); IEA based on Agt (Rno) | implicated via orthology, IEA based on AGT (Hsa)
- Tom70: implicated via orthology, IEA based on Tomm70 (Rno) | marker via orthology, IEA based on TOMM70 (Hsa)
- nAChRalpha3: marker via orthology, IEA based on Chrna4 (Rno)
- Spn27A: marker via orthology, IEA based on Agt (Rno); IEA based on AGT (Hsa) | implicated via orthology, IEA based on AGT (Hsa)
- Idgf5: marker via orthology, IEA based on CHI3L1 (Hsa)
- nau: implicated via orthology, IEA based on Myod1 (Rno)
- MED1: implicated via orthology, IEA based on Med1 (Mmu)
- CG31715: implicated via orthology, IEA based on Mtpn (Mmu)
- Parp1: implicated via orthology, IEA based on Parp1 (Rno)
- Ca-alpha1D: implicated via orthology, IEA based on CACNA1C (Hsa)
- FoxP: marker via orthology, IEA based on FOXP1 (Hsa), FOXP4 (Hsa)
- Ama: marker via orthology, IEA based on NTM (Hsa)
- Spn28F: implicated via orthology, IEA based on AGT (Hsa) | marker via orthology, IEA based on Agt (Rno); IEA based on AGT (Hsa)
- Fas2: marker via orthology, IEA based on Ncam1 (Rno)
- Nep7: marker via orthology, IEA based on Mme (Rno)
- sxc: marker via orthology, IEA based on Ogt (Rno)
- mAChR-A: marker via orthology, IEA based on Chrm4 (Rno)
- mnb: implicated via orthology, IEA based on Dyrk1a (Rno)
- Idgf6: marker via orthology, IEA based on CHI3L1 (Hsa)
- BNIP3 (BNIP3): implicated via orthology, IEA based on Bnip3 (Rno)
- ppk8: marker via orthology, IEA based on Scnn1b (Rno)
- Corin: marker via orthology, IEA based on Corin (Rno)
- smal: marker via orthology, IEA based on Ddr1 (Rno)
- Idgf3: marker via orthology, IEA based on CHI3L1 (Hsa)
- bs: marker via orthology, IEA based on SRF (Hsa)
- Calr: implicated via orthology, IEA based on Calr (Mmu)
- Opa1: marker via orthology, IEA based on OPA1 (Hsa), Opa1 (Rno)
- Mhc: marker via orthology, IEA based on MYH6 (Hsa), Myh6 (Rno), Myh7 (Rno)
- Cdlc2: marker via orthology, IEA based on Dynll1 (Rno)
- ppk28: marker via orthology, IEA based on Scnn1b (Rno)
- CG6126: marker via orthology, IEA based on Slc22a5 (Rno)
- Egfr: marker via orthology, IEA based on Erbb2 (Rno), Erbb4 (Rno)
- Cat: marker via orthology, IEA based on CAT (Hsa)
- caup: implicated via orthology, IEA based on Irx1 (Rno)
- Octbeta1R: marker via orthology, IEA based on ADRB3 (Hsa)
- Mdh2: implicated via orthology, IEA based on Mdh2 (Rno)
- AstC-R2: marker via orthology, IEA based on Oprk1 (Rno)
- Rac1: implicated via orthology, IEA based on Rac1 (Rno)
- ppk12: marker via orthology, IEA based on Scnn1b (Rno)
- sut2: marker via orthology, IEA based on SLC2A4 (Hsa)
- Calx: marker via orthology, IEA based on Slc8a1 (Rno)
- Spn31A: implicated via orthology, IEA based on AGT (Hsa) | marker via orthology, IEA based on AGT (Hsa); IEA based on Agt (Rno)
- Gprk2: implicated via orthology, IEA based on Grk1 (Rno) | marker via orthology, IEA based on GRK5 (Hsa)
- sima: marker via orthology, IEA based on Hif1a (Rno)
- mfas: marker via orthology, IEA based on POSTN (Hsa) | implicated via orthology, IEA based on Postn (Rno)
- Rgk3: marker via orthology, IEA based on RRAD (Hsa)
- CG13950: marker via orthology, IEA based on Lgals3 (Rno)
- Pp1-87B: marker via orthology, IEA based on Ppp1cc (Rno)
- Spn43Aa: marker via orthology, IEA based on AGT (Hsa); IEA based on Agt (Rno) | implicated via orthology, IEA based on AGT (Hsa)
- Nep2: marker via orthology, IEA based on Mme (Rno)
- Ork1 (Open rectifier K[+] channel 1): marker via orthology, IEA based on Kcnk2 (Rno)
- CG42673: marker via orthology, IEA based on Nos1ap (Rno)
- CrebB: implicated via orthology, IEA based on Creb1 (Rno)
- SERCA: implicated via orthology, IEA based on Atp2a2 (Rno)
- 5-HT2B: marker via orthology, IEA based on Htr2b (Rno) | implicated via orthology, IEA based on Htr2a (Rno)
- CG11807: implicated via orthology, IEA based on NISCH (Hsa)
- pho: implicated via orthology, IEA based on YY1 (Hsa)
- CG12069: implicated via orthology, IEA based on PRKACA (Hsa)
- Nep4: marker via orthology, IEA based on Mme (Rno)
- CG14740: implicated via orthology, IEA based on Cs (Rno)
- Decay: marker via orthology, IEA based on Casp3 (Rno)
- Spn38F: implicated via orthology, IEA based on AGT (Hsa) | marker via orthology, IEA based on AGT (Hsa); IEA based on Agt (Rno)
- DIP-iota: marker via orthology, IEA based on NTM (Hsa)
- Cbl: marker via orthology, IEA based on CBL (Hsa) | implicated via orthology, IEA based on CBL (Hsa)
- ppk16: marker via orthology, IEA based on Scnn1b (Rno)
- DIP-alpha: marker via orthology, IEA based on NTM (Hsa)
- SerT: implicated via orthology, IEA based on SLC6A4 (Hsa)
- fw: marker via orthology, IEA based on Selp (Rno)
- Ddr: marker via orthology, IEA based on Ddr1 (Rno)
- CG4887: marker via orthology, IEA based on Rbm10 (Rno)
- CatB (Catalase B): marker via orthology, IEA based on CAT (Hsa)
- Spn47C: marker via orthology, IEA based on AGT (Hsa); IEA based on Agt (Rno) | implicated via orthology, IEA based on AGT (Hsa)
- Tengl3: marker via orthology, IEA based on Endog (Rno)
- CG17760: implicated via orthology, IEA based on GNAQ (Hsa)
- E(z): implicated via orthology, IEA based on EZH2 (Hsa)
- Spn88Ea: marker via orthology, IEA based on Agt (Rno); IEA based on AGT (Hsa) | implicated via orthology, IEA based on AGT (Hsa)
- ERR: marker via orthology, IEA based on ESRRA (Hsa)
- ara: implicated via orthology, IEA based on Irx1 (Rno)
- DIP-epsilon: marker via orthology, IEA based on NTM (Hsa)
- Tengl1: marker via orthology, IEA based on Endog (Rno)
- lok: marker via orthology, IEA based on CHEK2 (Hsa)
- Mlp84B: implicated via orthology, IEA based on Csrp3 (Mmu)
- CG31926: marker via orthology, IEA based on REN (Hsa)
- Rac2: implicated via orthology, IEA based on Rac1 (Rno)
- Pkc53E: marker via orthology, IEA based on Prkca (Rno), Prkcb (Rno)
- kdn: implicated via orthology, IEA based on Cs (Rno)
- Hsf: marker via orthology, IEA based on Hsf1 (Rno)
- Cdk9: marker via orthology, IEA based on CDK9 (Hsa)
- Spn88Eb: implicated via orthology, IEA based on AGT (Hsa) | marker via orthology, IEA based on AGT (Hsa); IEA based on Agt (Rno)
- Cyt-b5-r: marker via orthology, IEA based on Fads2 (Rno)
- Nepl18: marker via orthology, IEA based on Mme (Rno)
- Drice: marker via orthology, IEA based on Casp3 (Rno)
- ple: marker via orthology, IEA based on Th (Rno)
- Nep1: marker via orthology, IEA based on Mme (Rno)
- AMPdeam: implicated via orthology, IEA based on AMPD1 (Hsa)
- Idgf2: marker via orthology, IEA based on CHI3L1 (Hsa)
- eya: implicated via orthology, IEA based on EYA4 (Hsa)
- awd: marker via orthology, IEA based on NME2 (Hsa)
- nAChRalpha1: marker via orthology, IEA based on Chrna4 (Rno)
- Mmp2 (Matrix metalloproteinase 2): marker via orthology, IEA based on Mmp14 (Rno)
- Tengl2: marker via orthology, IEA based on Endog (Rno)

Further genes annotated to more specific terms (27):
Acsl, Ance-2, Ance-4, Ance-5, Ank, Ank2, anne, Argk1, Argk2, Atg7, btl, CG11658, emc, fzo, Hsc70-1, htl, Itpr, Mad, Marf, mys, Nhe2, Nurf-38, Sox15, Sur, Task6,
Task7, wit

Disease: congestive heart failure
A heart disease that is characterized by any structural or functional cardiac disorder that impairs the ability of the heart to fill with or pump a sufficient amount of blood throughout the body.
Identifier: DOID:6000
Synonyms: Cardiac Failure; CHF; congestive cardiac failure; congestive heart disease; Heart Decompensation; Heart Failure
Parent terms: is a heart disease
Child terms with annotated genes: cardiac arrest (11); Cor pulmonale (15); Ventricular Dysfunction (8); systolic heart failure (1); diastolic heart failure (6)
